Organism: Rattus norvegicus
Source: Gene Ontology annotations
Aspect: biological process
Evidence codes: ISO sequence orthology

Genes annotated directly (1):
- Glra3 (glycine receptor, alpha 3): acts upstream of or within, ISO

Further genes annotated to more specific terms (8):
Shank3, Dlg4, Nlgn1, Apoe, Lrrtm4, Gria2, Chrdl1, Pick1

GO term: glutamate receptor clustering
The neurotransmitter-gated ion channel clustering process in which glutamate receptors are localized to distinct domains in the cell membrane.
Identifier: GO:0097688
Synonyms: glutamatergic receptor clustering
Parent terms: is a neurotransmitter-gated ion channel clustering
Child terms with annotated genes: AMPA glutamate receptor clustering (8)
